rno05221 Acute myeloid leukemia
Rattus norvegicus, miEAA, miRWalk Pathways mature

microRNAs (7):
rno-miR-322-5p, rno-miR-384-5p, rno-miR-18a-5p, rno-miR-15a-5p, rno-let-7a-5p, rno-miR-290, rno-miR-16-5p
